Organism: Homo sapiens
Source: Enrichr library lncHUB lncRNA Co-Expression
Set type: genes whose expression correlates most with the named gene across public RNA-seq samples
Resource: https://amp.pharm.mssm.edu/lnchub/

Genes (100):
- LGSN (lengsin, lens protein with glutamine synthetase domain)
- LGALS9 (galectin 9)
- CD40 (CD40 molecule)
- DUOX2 (dual oxidase 2)
- CACNA1F (calcium voltage-gated channel subunit alpha1 F)
- BCL2A1 (BCL2 related protein A1)
- TAS2R30 (taste 2 receptor member 30)
- IL40 (interleukin 40)
- OR6P1 (olfactory receptor family 6 subfamily P member 1)
- PLSCR2 (phospholipid scramblase 2)
- AP3B2 (adaptor related protein complex 3 subunit beta 2)
- FEZF2 (FEZ family zinc finger 2)
- C5 (complement C5)
- FUNDC1 (FUN14 domain containing 1)
- PRAMEF8 (PRAME family member 8)
- SPIC (Spi-C transcription factor)
- OR2T4 (olfactory receptor family 2 subfamily T member 4)
- IBA57 (iron-sulfur cluster assembly factor IBA57)
- NEDD1 (NEDD1 gamma-tubulin ring complex targeting factor)
- GPR52 (G protein-coupled receptor 52)
- LPGAT1 (lysophosphatidylglycerol acyltransferase 1)
- IL17REL (interleukin 17 receptor E like)
- SPATA19 (spermatogenesis associated 19)
- SPIB (Spi-B transcription factor)
- TXNDC8 (thioredoxin domain containing 8)
- SCN10A (sodium voltage-gated channel alpha subunit 10)
- SPAM1 (sperm adhesion molecule 1)
- RELB (RELB proto-oncogene, NF-kB subunit)
- IZUMO1R (IZUMO1 receptor, JUNO)
- OR4L1 (olfactory receptor family 4 subfamily L member 1)
- NCR1 (natural cytotoxicity triggering receptor 1)
- SLC7A10 (solute carrier family 7 member 10)
- LBHD2 (LBH domain containing 2)
- OTX2 (orthodenticle homeobox 2)
- CCDC28B (coiled-coil domain containing 28B)
- GLIPR1L1 (GLIPR1 like 1)
- CER1 (cerberus 1, DAN family BMP antagonist)
- CCKBR (cholecystokinin B receptor)
- SLC2A6 (solute carrier family 2 member 6)
- GP2 (glycoprotein 2)
- OR8D2 (olfactory receptor family 8 subfamily D member 2)
- PIK3R5 (phosphoinositide-3-kinase regulatory subunit 5)
- RPS19BP1 (ribosomal protein S19 binding protein 1)
- NOXO1 (NADPH oxidase organizer 1)
- DSPP (dentin sialophosphoprotein)
- IL1RAPL2 (interleukin 1 receptor accessory protein like 2)
- GARIN5B (golgi associated RAB2 interactor family member 5B)
- STS (steroid sulfatase)
- TRAF2 (TNF receptor associated factor 2)
- NOTCH2NLA (notch 2 N-terminal like A)
- PTGIR (prostaglandin I2 receptor)
- FGF17 (fibroblast growth factor 17)
- PRAMEF7 (PRAME family member 7)
- HCK (HCK proto-oncogene, Src family tyrosine kinase)
- STRA8 (stimulated by retinoic acid 8)
- GZMH (granzyme H)
- CD5 (CD5 molecule)
- CFP (complement factor properdin)
- KEL (Kell metallo-endopeptidase (Kell blood group))
- AIRE (autoimmune regulator)
- EXOC3L4 (exocyst complex component 3 like 4)
- DEFB4A (defensin beta 4A)
- MSANTD1 (Myb/SANT DNA binding domain containing 1)
- DEFB4B (defensin beta 4B)
- PLEKHG7 (pleckstrin homology and RhoGEF domain containing G7)
- FZD5 (frizzled class receptor 5)
- CCDC81 (coiled-coil domain containing 81)
- PRR23D2 (proline rich 23 domain containing 2)
- SLC2A3 (solute carrier family 2 member 3)
- PINLYP (phospholipase A2 inhibitor and LY6/PLAUR domain containing)
- OR14C36 (olfactory receptor family 14 subfamily C member 36)
- C1orf232 (chromosome 1 open reading frame 230)
- COX6B2 (cytochrome c oxidase subunit 6B2)
- CATSPERB (catsper channel auxiliary subunit beta)
- SLC2A14 (solute carrier family 2 member 14)
- CRLF2 (cytokine receptor like factor 2)
- DUOXA2 (dual oxidase maturation factor 2)
- KCNK12 (potassium two pore domain channel subfamily K member 12)
- CRP (C-reactive protein)
- HABP2 (hyaluronan binding protein 2)
- APOBEC3H (apolipoprotein B mRNA editing enzyme catalytic subunit 3H)
- LBP (lipopolysaccharide binding protein)
- INPP1 (inositol polyphosphate-1-phosphatase)
- ZNF891 (zinc finger protein 891)
- CEACAM16 (CEA cell adhesion molecule 16, tectorial membrane component)
- MYBPC1 (myosin binding protein C1)
- LSM6 (LSM6 homolog, U6 small nuclear RNA and mRNA degradation associated)
- TVP23C (trans-golgi network vesicle protein 23 homolog C)
- KREMEN2 (kringle containing transmembrane protein 2)
- PRDM6 (PR/SET domain 6)
- MYO3A (myosin IIIA)
- OTULIN (OTU deubiquitinase with linear linkage specificity)
- SAMD3 (sterile alpha motif domain containing 3)
- CDIN1 (CDAN1 interacting nuclease 1)
- TOR3A (torsin family 3 member A)
- ST20 (suppressor of tumorigenicity 20)
- PRR23D1 (proline rich 23 domain containing 1)
- BLVRA (biliverdin reductase A)
- COA1 (cytochrome c oxidase assembly factor 1)
- EOMES (eomesodermin)

Gene set: EGFLAM-AS4
